leukocyte cell-cell adhesion
Danio rerio, Gene Ontology annotations

The attachment of a leukocyte to another cell via adhesion molecules.

Identifier: GO:0007159
Synonyms: leukocyte adhesion; leukocyte cell adhesion
Parent terms: is a cell-cell adhesion
Child terms with annotated genes: leukocyte adhesion to vascular endothelial cell (2)
Aspect: biological process
Evidence codes: IBA biological aspect of ancestor

Genes annotated directly: involved in, IBA (4):
- fermt3a (FERM domain containing kindlin 3a)
- fermt3b (FERM domain containing kindlin 3b)
- itgb2 (integrin subunit beta 2)
- jam2b (junctional adhesion molecule 2b)

Further genes annotated to more specific terms (2):
sele, podxl2
